Organism: Homo sapiens
Source: Enrichr library PFOCR Pathways 2023
Set type: genes read from a pathway figure of a published paper
Resource: https://pfocr.wikipathways.org/

Genes (9):
STAT1, MYD88, IRF3, ATF2, TLR3, LTA, TNF, TLR4, TLR2

Set: PMC4645172 F5
Study: PMC4645172
